Bacterial Fumarate reductase flavoprotein (Bact frdA)
Therapeutic Target Database, successful target

Gene: Bact frdA
Synonyms: Fumarate reductase; FRDA
Class: CH-CH donor oxidoreductase
EC number: EC 1.3.5.4
Function: Two distinct, membrane-bound, fad-containing enzymes are responsible for the catalysis of fumarate and succinate interconversion; The fumarate reductase is used in anaerobic growth, and the succinate dehydrogenase is used in aerobic growth.

Drugs by highest clinical status
Approved: Oxantel pamoate (inhibitor); Thiabendazole (inhibitor); Morantel tartrate (inhibitor)
Investigative: Fumarate (inhibitor); 2,3-DIMETHYL-1,4-NAPHTHOQUINONE (inhibitor); Citraconic acid (inhibitor); 2-[1-(4-CHLORO-PHENYL)-ETHYL]-4,6-DINITRO-PHENOL (inhibitor); 2-HEPTYL-4-HYDROXY QUINOLINE N-OXIDE (inhibitor); Malate Like Intermediate (inhibitor); Heme (inhibitor); Flavin-Adenine Dinucleotide (inhibitor)
